Organism: Homo sapiens
Source: Rat Genome Database disease ontology annotations
Evidence codes: EXP inferred from experiment; IAGP association of genotype and phenotype; ISS sequence or structural similarity

Genes annotated directly (1):
- FUS (FUS DNA/RNA binding protein): EXP from CTD; IAGP from ClinVar; IAGP from OMIM; 22 more

Disease: amyotrophic lateral sclerosis type 6
An amyotrophic lateral sclerosis that has material basis in mutation in the FUS gene on chromosome 16.
Identifier: DOID:0060198
Synonyms: ALS6; amyotrophic lateral sclerosis 6; amyotrophic lateral sclerosis 6, with or without frontotemporal dementia; autosomal recessive amyotrophic lateral sclerosis 6
Parent terms: is a amyotrophic lateral sclerosis; is a frontotemporal dementia
